Organism: Mus musculus
Source: Enrichr library Mouse Gene Atlas
Set type: genes expressed above or below average in a tissue or tissue sample
Resource: http://biogps.org/downloads/

Genes (265):
Unc45a AB041803 4930564B12Rik Nabp1 Rab38 Limk1 Tnfsf14 Bbs10 Dusp19 4930535F04Rik Nfkbid Cinp Socs4 Prag1 Asb18 Ccdc82 Prkab1 C87490 Krtap2-4 Tpsab1 4930417O22Rik C78878 Cflar Zbtb24 LOC74457
Thsd4 Ago2 Spred1 Cish Ddo 5033430I15Rik Hps6 4833411I10Rik Rgs13 Cd200r3 AU019157 P2ry10b AI120166 Tollip Plec Zcwpw2 Atxn1 Prkd2 Zc3h12c Eaf1 Lrrc57 Dgki Aopep Il4 Ndufa3
Klhl15 4833447P13Rik Tmem158 AI447881 7420700N18Rik D15Ertd30e Med14 Chd2 Fgd3 Dnajb1 Gpr63 Gm5600 Map4k3 Neo1 1700026H06Rik Bcor Sh3pxd2b Poln Eif6 Mtss1 Shc2 Tmem128 Cdh10 Ssc4d Arhgap18
Nr4a2 Tet3 AI593442 Gsx1 Dusp18 2310068G24Rik Adora2b Nsun6 D9Wsu74e 9530025H10Rik Hdc Serpinb1a Ndrg1 Slc44a1 Tpsb2 B3gat1 5430416B10Rik Tiam1 4930566N20Rik Dapp1 Rgs12 Tnfaip8 D15Ertd154e Arhgap6 Ero1a
Fosb Prune1 Stxbp5 Ctla2b Npl Tespa1 Tnfsf8 Msmo1 4930434J08Rik Cacng8 Map2k3os Col26a1 Lepr 4930412B13Rik Dclre1b Prl7a1 Fam110c Gbf1 Mboat7 Parp4 Gch1 AU023617 Havcr2 Nfatc1 Csf1
Tssk3 Elk4 C77027 Kdm6b Slc26a11 Hs6st2 Tax1bp1 P2ry14 Rabgef1 E030042O20Rik LOC100504561 Csnk1e Gm9905 Dennd4a Zbtb49 Etohd2 Inpp5d Ttc39b Pcdhb4 Arl5b 9130214F15Rik D330050G23Rik Ercc6 Nr4a3 2210416J07Rik
Mrgpra4 Vegfc Myo1d Map4k4 Fignl1 Runx1 Gm9484 Pi4ka Egr3 Hectd2 Mindy1 Trim75 Tph1 Kansl1l 9330169L03Rik Hmgcs1 Als2 AA414903 Ino80dos Plk3 4933406K04Rik Plscr1 Trp53 Tsc22d2 4930455H04Rik
AU015230 Bltp1 Slc35e4 Tob2 Cdkn1a Flnb Zbtb37 9330169B04Rik D430040D24Rik 5430414B19Rik D10Wsu159e D8Ertd56e Fnip1 Cds2 Exoc3l Usp40 Mcpt2 Klf10 Septin7 Slc35a4 Twsg1 Marchf7 Adamts6 Rabep1 Tpsg1
Zfp787 Rps3 Bmp2k Il13 D2Ertd48e Serpinb6e Mapk10 Ddit3 Rsbn1 Synj2 Cma1 Smim3 Zmiz1 4933428L12Rik Tmem64 Klhdc2 Rc3h1 Bltp3b Frrs1 5730510P18Rik Tmem51 Pdcd1lg2 Apool 1700042O10Rik Pdgfa
Camk2a Adora3 AI481207 C430002N11Rik Gpr171 Cobl Gpr146 Cd33 Bhlhe40 Jund Rps6ka3 Zbtb34 LOC100503330 Mcpt-ps1 D3Ertd258e 4933436E23Rik Mapk14 Mrpl42 Gfod1 Vkorc1l1 Scarna13 Rai14 Ccl1 4930535I16Rik Csf2rb2
4930544M13Rik Hook3 Cd93 Cd69 Zdhhc24 Tll2 Gcn1 Selenoi A630081D01Rik D630004N19Rik Gcnt1 Epcip 9030201C23Rik Slc7a1 Rfc2

Gene set: mast cells IgE+antigen 1hr
